# dipeptidyl-peptidase activity (GO:0008239)

Organism: Mus musculus
Source: miEAA, GO Annotations indirect mature

microRNAs (2):
- mmu-miR-149-5p
- mmu-miR-136-5p
